# FAM228A

Organism: Homo sapiens
Source: miEAA, miRTarBase mature

microRNAs (13):
- hsa-miR-1268a
- hsa-miR-1268b
- hsa-miR-185-5p
- hsa-miR-25-5p
- hsa-miR-3123
- hsa-miR-3179
- hsa-miR-3202
- hsa-miR-4306
- hsa-miR-4533
- hsa-miR-4644
- hsa-miR-4730
- hsa-miR-5739
- hsa-miR-6783-5p
